Organism: Schizosaccharomyces pombe
Source: Gene Ontology annotations
Aspect: biological process
Evidence codes: IBA biological aspect of ancestor; IDA direct assay; IEA electronic annotation; IGI genetic interaction; IMP mutant phenotype; ISO sequence orthology; NAS non-traceable author statement

Genes annotated directly (7):
- rad57 (DNA recombination mediator, RecA family ATPase Rad57/Rhp57): involved in, IMP PMID:17304215; IBA
- dmc1: involved in, IDA PMID:15899844; IBA
- rad52 (DNA recombination mediator Rad52 (previously Rad22)): involved in, NAS; IEA
- swi5 (protein Swi5): involved in, IDA (has input rad51) PMID:16921379; IDA (has input dmc1) PMID:16921379; IGI with rad51 PMID:17304215; IDA (has input rad51) PMID:22405003
- rad51: involved in, IDA PMID:15899844; IBA
- sfr1 (DNA recombination mediator Sfr1): involved in, IDA (has input rad51) PMID:16921379; IDA (has input dmc1) PMID:16921379; IDA (has input rad51) PMID:22405003
- rti1 (DNA repair and recombination protein): involved in, IEA; ISO

Further genes annotated to more specific terms (1):
rad55

GO term: DNA recombinase assembly
The aggregation, arrangement and bonding together of strand exchange proteins (recombinases) into higher order oligomers on single-stranded DNA.
Identifier: GO:0000730
Synonyms: Rad51 nucleoprotein filament formation
Parent terms: is a protein-DNA complex assembly; is a DNA repair complex assembly; part of double-strand break repair via synthesis-dependent strand annealing
Child terms with annotated genes: meiotic DNA recombinase assembly (3)
